Organism: Caenorhabditis elegans
Source: Alliance of Genome Resources disease annotations
Evidence codes: IEA electronic annotation

Associated genes (57):
- add-1 (Adducin-related protein 1;Class II aldolase/adducin N-terminal domain-containing protein): implicated via orthology, IEA based on ADD1 (Hsa)
- add-2 (Adducin-related protein 2;Class II aldolase/adducin N-terminal domain-containing protein): implicated via orthology, IEA based on ADD1 (Hsa)
- cav-1 (Caveolin;Caveolin-1): marker via orthology, IEA based on Cav1 (Rno)
- ced-3 (Cell death protein 3 subunit p17): marker via orthology, IEA based on Casp3 (Rno)
- ced-9 (Apoptosis regulator ced-9): marker via orthology, IEA based on Bcl2 (Rno)
- cyd-1 (G1/S-specific cyclin-D): marker via orthology, IEA based on Ccnd1 (Rno)
- daf-41 (Co-chaperone protein daf-41): marker via orthology, IEA based on PTGES3 (Hsa)
- egl-21 (Carboxypeptidase E): marker via orthology, IEA based on CPE (Hsa)
- gap-2 (Ras GTPase-activating protein gap-2): marker via orthology, IEA based on DAB2IP (Hsa)
- gldi-2 (EGF-like domain-containing protein): implicated via orthology, IEA based on Ldlr (Rno)
- gln-1 (glutamine synthetase): marker via orthology, IEA based on GLUL (Hsa)
- gln-2 (putative glutamine synthetase): marker via orthology, IEA based on GLUL (Hsa)
- gln-3 (Glutamine synthetase;glutamine synthetase): marker via orthology, IEA based on GLUL (Hsa)
- gln-5 (glutamine synthetase): marker via orthology, IEA based on GLUL (Hsa)
- gln-6 (glutamine synthetase): marker via orthology, IEA based on GLUL (Hsa)
- gpx-3 (Glutathione peroxidase 3): marker via orthology, IEA based on GPX3 (Hsa), Gpx3 (Rno)
- gpx-4 (Glutathione peroxidase): marker via orthology, IEA based on GPX3 (Hsa), Gpx3 (Rno)
- gpx-5 (Glutathione peroxidase): marker via orthology, IEA based on GPX3 (Hsa), Gpx3 (Rno)
- hmg-1.2 (High mobility group protein 1.2): marker via orthology, IEA based on Hmgb1 (Rno)
- hrpc-1 (RRM domain-containing protein): marker via orthology, IEA based on HNRNPC (Hsa)
- hsp-1 (Heat shock protein hsp-1): marker via orthology, IEA based on HSPA1A (Hsa) | implicated via orthology, IEA based on HSPA1A (Hsa), HSPA1B (Hsa)
- K03B8.6 (uncharacterized protein): marker via orthology, IEA based on MMP9 (Hsa)
- kpc-1 (Furin-like protease kpc-1): marker via orthology, IEA based on PCSK5 (Hsa)
- let-2 (Collagen alpha-2(IV) chain): implicated via orthology, IEA based on COL4A2 (Hsa)
- lsm-4 (putative U6 snRNA-associated Sm-like protein LSm4): marker via orthology, IEA based on LSM4 (Hsa)
- mec-6 (Mechanosensory abnormality protein 6): implicated via orthology, IEA based on PON1 (Hsa), PON3 (Hsa) | marker via orthology, IEA based on PON1 (Hsa)
- mrpl-45 (Large ribosomal subunit protein mL45): marker via orthology, IEA based on MRPL45 (Hsa)
- mthf-1 (putative methylenetetrahydrofolate reductase (NADPH)): implicated via orthology, IEA based on MTHFR (Hsa)
- nhr-114 (Nuclear hormone receptor 114): implicated via orthology, IEA based on NR1H3 (Hsa) | marker via orthology, IEA based on NR1H3 (Hsa)
- nhr-208 (Nuclear Hormone Receptor family): implicated via orthology, IEA based on NR1H3 (Hsa) | marker via orthology, IEA based on NR1H3 (Hsa)
- nono-1 (NOPS domain-containing protein;RRM domain-containing protein): marker via orthology, IEA based on NONO (Hsa)
- paf-1 (1-alkyl-2-acetylglycerophosphocholine esterase): implicated via orthology, IEA based on PLA2G7 (Hsa)
- paf-2 (Platelet-activating factor acetylhydrolase homolog 2): implicated via orthology, IEA based on PLA2G7 (Hsa)
- pgrn-1 (Granulins domain-containing protein): marker via orthology, IEA based on GRN (Hsa)
- phac-1 (Phosphatase and actin regulator 2): implicated via orthology, IEA based on PHACTR1 (Hsa)
- poml-1 (PON (paraoxonase) and MEC-6 Like): implicated via orthology, IEA based on PON3 (Hsa)
- poml-2 (Arylesterase): implicated via orthology, IEA based on PON1 (Hsa), PON3 (Hsa) | marker via orthology, IEA based on PON1 (Hsa)
- poml-3 (SMP-30/Gluconolactonase/LRE-like region domain-containing protein): implicated via orthology, IEA based on PON1 (Hsa), PON3 (Hsa) | marker via orthology, IEA based on PON1 (Hsa)
- poml-4 (Arylesterase): marker via orthology, IEA based on PON1 (Hsa) | implicated via orthology, IEA based on PON1 (Hsa), PON3 (Hsa)
- scav-1 (SCAVenger receptor (CD36 family) related): marker via orthology, IEA based on Cd36 (Rno)
- scav-3 (Sensory neuron membrane protein 2): marker via orthology, IEA based on Cd36 (Rno)
- scav-4 (SCAVenger receptor (CD36 family) related): marker via orthology, IEA based on Cd36 (Rno)
- scav-5 (SCAVenger receptor (CD36 family) related): marker via orthology, IEA based on Cd36 (Rno)
- scav-6 (SCAVenger receptor (CD36 family) related): marker via orthology, IEA based on Cd36 (Rno)
- set-16 (PHD-type domain-containing protein): marker via orthology, IEA based on KMT2D (Hsa)
- sir-2.1 (NAD-dependent protein deacetylase sir-2.1): marker via orthology, IEA based on SIRT1 (Hsa), Sirt1 (Rno)
- srp-2 (Serpin domain-containing protein): implicated via orthology, IEA based on Agt (Rno)
- srp-6 (Serpin domain-containing protein): implicated via orthology, IEA based on Agt (Rno)
- srp-7 (Serpin domain-containing protein): implicated via orthology, IEA based on Agt (Rno)
- srp-8 (Serpin domain-containing protein): implicated via orthology, IEA based on Agt (Rno)
- sta-1 (Signal transducer and activator of transcription 1): marker via orthology, IEA based on Stat3 (Rno)
- stau-1 (DRBM domain-containing protein): marker via orthology, IEA based on STAU1 (Hsa)
- T09B4.8 (Alanine--glyoxylate aminotransferase 2, mitochondrial): implicated via orthology, IEA based on AGXT2 (Hsa)
- ubr-1 (E3 ubiquitin-protein ligase ubr-1): marker via orthology, IEA based on UBR1 (Hsa)
- ZC513.2 (Lipid-binding serum glycoprotein C-terminal domain-containing protein): marker via orthology, IEA based on PLTP (Hsa)
- zmp-5 (Peptidase metallopeptidase domain-containing protein): marker via orthology, IEA based on Mmp2 (Rno) | implicated via orthology, IEA based on MMP1 (Hsa)
- ztf-16 (Zinc finger protein ztf-16): implicated via orthology, IEA based on IKZF3 (Hsa)

Further genes annotated to more specific terms (13):
- abt-2 (ABC transporter domain-containing protein)
- clp-1 (Calpain clp-1)
- clp-3 (Calpain catalytic domain-containing protein)
- clp-4 (Calpain clp-4)
- clp-6 (Calpain catalytic domain-containing protein)
- clp-7 (Calpain catalytic domain-containing protein)
- npr-11 (Putative neuropeptide Y receptor 11)
- npr-12 (G-protein coupled receptors family 1 profile domain-containing protein)
- npr-6 (G-protein coupled receptors family 1 profile domain-containing protein)
- npr-7 (G-protein coupled receptors family 1 profile domain-containing protein)
- npr-8 (G-protein coupled receptors family 1 profile domain-containing protein;putative G-protein coupled receptor npr-8)
- trpa-1 (Ion transport domain-containing protein;Transient receptor potential cation channel subfamily A member 1 homolog)
- unc-73 (CRAL-TRIO domain-containing protein;DH domain-containing protein;Rho guanine nucleotide exchange factor 26;Triple functional domain protein)

Disease: atherosclerosis
An arteriosclerotic cardiovascular disease that is characterized by the build-up of fatty material and calcium deposition in the arterial wall resulting in partial or complete occlusion of the arterial lumen. Disease is located within the tunica intima of large and small arteries.
Identifier: DOID:1936
Synonyms: ALP; Atherogenesis; ATHEROGENIC LIPOPROTEIN PHENOTYPE; ATHS
Parent terms: is a arteriosclerotic cardiovascular disease
Child terms with annotated genes: peripheral artery disease (10); aortic atherosclerosis (7); cerebral atherosclerosis (1)
